# Aminoacylases (AMC)

Organism: Drosophila melanogaster
Source: FlyBase gene groups

Members (6):
CG17109 CG17110 CG6465 CG6726 CG6733 CG6738

Identifier: FBgg0001303
Parent terms: subgroup of Carbon-nitrogen hydrolases of linear amides (CNHLA); subgroup of Peptidase family m20 (M20)
